GO term: vitamin A import into cell
Species: Macaca mulatta
Database: Gene Ontology annotations
Description: The directed movement of vitamin A from outside of a cell, across the plasma membrane and into the cytosol. Vitamin A is any of several retinoid derivatives of beta-carotene, primarily retinol, retinal, or retinoic acid.
Identifier: GO:0071939
Synonyms: vitamin A uptake
Parent terms: is a vitamin transmembrane transport; is a vitamin A transport; is a import into cell; is a lipid import into cell
Aspect: biological process
Evidence codes: IBA biological aspect of ancestor

Genes annotated directly (1):
- A0A5F8AF03: involved in, IBA
